Organism: Macaca mulatta
Source: Gene Ontology annotations
Aspect: biological process
Evidence codes: IEA electronic annotation

Genes annotated directly (1):
- PDGFRB (platelet derived growth factor receptor beta): involved in, IEA

GO term: cell migration involved in vasculogenesis
The orderly movement of a cell from one site to another that will contribute to the differentiation of an endothelial cell that will form de novo blood vessels and tubes.
Identifier: GO:0035441
Parent terms: is a cell migration; part of vasculogenesis
